RNA polymerase II general transcription initiation factor activity
Macaca mulatta, Gene Ontology annotations

A general transcription initiation factor activity that contributes to transcription start site selection and transcription initiation of genes transcribed by RNA polymerase II. The general transcription factors for RNA polymerase II include TFIIB, TFIID, TFIIE, TFIIF, TFIIH and TATA-binding protein (TBP). In most species, RNA polymerase II transcribes all messenger RNAs (mRNAs), most untranslated regulatory RNAs, the majority of the snoRNAs, four of the five snRNAs (U1, U2, U4, and U5), and other small noncoding RNAs. For some small RNAs there is variability between species as to whether it is transcribed by RNA polymerase II or RNA polymerase III. However there are also rare exceptions, such as Trypanosoma brucei, where RNA polymerase I transcribes certain mRNAs in addition to its normal role in rRNA transcription.

Identifier: GO:0016251
Synonyms: basal RNA polymerase II transcription factor activity; general RNA polymerase II transcription factor activity; GTF2 activity
Parent terms: is a general transcription initiation factor activity
Aspect: molecular function
Evidence codes: IBA biological aspect of ancestor; IEA electronic annotation

Genes annotated directly (5):
- GTF2E2 (general transcription factor IIE subunit 2): enables, IEA; IBA
- TAF1 (TATA-box binding protein associated factor 1): enables, IEA; IBA
- TAF4 (TATA-box binding protein associated factor 4): contributes to, IBA; IEA
- TAF6 (TATA-box binding protein associated factor 6): enables, IEA | contributes to, IEA
- TAF7 (TATA-box binding protein associated factor 7): contributes to, IBA; IEA

Genes annotated directly: enables, IBA; IEA (7):
GTF2A2, DRAP1, GTF2B, GTF2H4, TAF1L, GTF2H3, TBP

Genes annotated directly: enables, IBA (5):
TBPL2, BRF2, GTF2H2, GTF2F2, A0A1D5Q9P6

Genes annotated directly: contributes to, IBA (7):
TAF7L, TAF4B, TAF11, TAF2, F7HPQ7, F7HPQ9, A0A1D5RDF2

Genes annotated directly: contributes to, IEA (4):
CCNH TAF12 TAF5 TAF10

Genes annotated directly: enables, IEA (11):
AK6, GTF2A1, GTF2E1, PRRX1, SNAPC2, SNAPC4, SNAPC5, TAF6L, TAF9, TAF9B, TBPL1
